Gene set: abnormal kidney capillary morphology
Species: Mus musculus (genes given as human orthologs)
Database: Harmonizome dataset MPO Gene-Phenotype Associations
Description: any structural anomaly of the small branching blood vessels in the kidney that form a network between the arterioles and venules, where the exchange of water, oxygen, carbon dioxide, and other nutrient and waste chemical substances occurs between the blood and the surrounding tissues (Mammalian Phenotype Ontology, MP_0011310)
Link: http://www.informatics.jax.org/searches/Phat.cgi?id=MP:0011310
Set type: phenotype
Association: gene-phenotype associations from phenotyping studies of knockout mice
Measurement: association by various assays depending on phenotype

Genes (40):
- ACTN4 (actinin alpha 4)
- APOE (apolipoprotein E)
- ARHGDIA (Rho GDP dissociation inhibitor alpha)
- BCAM (basal cell adhesion molecule (Lutheran blood group))
- BCL2 (BCL2 apoptosis regulator)
- BDKRB2 (bradykinin receptor B2)
- CD151 (CD151 molecule (Raph blood group))
- CFH (complement factor H)
- CLU (clusterin)
- COL4A3 (collagen type IV alpha 3 chain)
- COL4A5 (collagen type IV alpha 5 chain)
- CRIM1 (cysteine rich transmembrane BMP regulator 1)
- FAS (Fas cell surface death receptor)
- FBLN1 (fibulin 1)
- FOXC2 (forkhead box C2)
- FRAS1 (Fraser extracellular matrix complex subunit 1)
- GDNF (glial cell derived neurotrophic factor)
- GOLM1 (golgi membrane protein 1)
- INS (insulin)
- ITGA3 (integrin subunit alpha 3)
- LAMA5 (laminin subunit alpha 5)
- LMX1B (LIM homeobox transcription factor 1 beta)
- MARK2 (microtubule affinity regulating kinase 2)
- MGP (matrix Gla protein)
- MPV17 (mitochondrial inner membrane protein MPV17)
- MYO1E (myosin IE)
- NFE2L2 (NFE2 like bZIP transcription factor 2)
- NOS3 (nitric oxide synthase 3)
- NOTCH2 (notch receptor 2)
- NPHS2 (NPHS2 stomatin family member, podocin)
- PDGFB (platelet derived growth factor subunit B)
- PDGFRB (platelet derived growth factor receptor beta)
- PKHD1 (PKHD1 ciliary IPT domain containing fibrocystin/polyductin)
- PLVAP (plasmalemma vesicle associated protein)
- RRM2B (ribonucleotide reductase regulatory TP53 inducible subunit M2B)
- TCF21 (transcription factor 21)
- TRAF3IP2 (TRAF3 interacting protein 2)
- TUSC2 (tumor suppressor 2, mitochondrial calcium regulator)
- VEGFA (vascular endothelial growth factor A)
- WT1 (WT1 transcription factor)
